Gene set: calcium-mediated signaling (GO:0019722)
Species: Caenorhabditis elegans
Database: WormEnrichr library GO Biological Process AutoRIF Predicted zscore
Set type: genes predicted for the term from their co-expression with genes already linked to it

Genes (200):
aat-5, abts-3, acy-1, acy-2, aex-3, aexr-3, amt-3, apt-9, arcp-1, arrd-17, arrd-6, atln-2, avr-14, bug-1, C03H5.6, C26D10.6, C29H12.6, cab-1, cah-2, cah-6, cal-4, camt-1, ccb-1, cdka-1, cest-19,
cha-1, che-12, ckr-2, clh-2, clip-1, cmk-1, cpna-5, dgk-1, dgk-3, dgk-5, DH11.5, dlk-1, dmsr-1, dmsr-8, dop-1, dop-2, dop-5, dyc-1, dyn-1, eat-4, egl-19, egl-2, egl-21, egl-8, exp-2,
F10E7.9, F19C6.3, F20D6.8, F21D12.3, F28E10.1, F32B5.7, F54E4.3, F54G2.1, flp-1, flp-9, fmil-1, frm-3, frm-8, frpr-9, gar-1, gar-2, gbb-1, gbb-2, glb-24, glb-25, glc-3, glr-5, gpa-7, gpcp-1, H01G02.3,
H10E21.5, hif-1, ida-1, ilcr-1, inx-1, jip-1, jnk-1, jph-1, K05F1.6, kcc-2, kcnl-1, kin-1, kin-2, kin-29, kvs-3, lec-3, lev-10, lgc-39, lgc-46, lgc-56, lge-1, lim-9, madd-4, marc-5, mec-1,
mfsd-6, mgl-3, mpz-1, nca-2, ncx-4, nep-11, nep-21, nep-26, nhr-1, nlp-13, nlp-14, nlp-8, npr-2, npr-3, nrsn-1, nrx-1, nssp-60, nssp-70, olrn-1, pde-1, pde-4, pdf-1, pdfr-1, pghm-1, pitp-1,
plc-1, pll-1, prhg-1, ptl-1, qui-1, rab-3, rbf-1, rga-6, rgs-6, rhgf-1, rimb-1, rpy-1, sad-1, sbt-1, scd-2, seb-3, shk-1, shl-1, sipa-1, slo-1, slo-2, sng-1, snt-1, snt-4, sol-1,
srsy-2, ssr-2, sue-1, sul-2, syd-1, T06F4.1, T12A7.2, T13H5.1, T28D6.4, T28D6.5, tag-180, tax-6, tbc-16, tbc-8, tmc-1, tom-1, tpa-1, trk-1, trp-2, twk-17, twk-2, twk-43, tyra-3, ubc-17, unc-1,
unc-10, unc-103, unc-104, unc-13, unc-14, unc-17, unc-18, unc-2, unc-25, unc-36, unc-41, unc-43, unc-58, unc-7, unc-73, unc-77, unc-79, unc-80, unc-9, VM106R.1, W05H12.1, Y54G2A.26, Y73F8A.5, ZC581.9, ZK265.7
